Gene set: robo2
Organism: Homo sapiens
Source: Harmonizome dataset GeneRIF Biological Term Annotations
Set type: biological term
Association: gene-biological term associations from literature-supported statements describing functions of genes
Measurement: association by literature curation
roundabout, axon guidance receptor, homolog 2 (Drosophila). The protein encoded by this gene belongs to the ROBO family, part of the immunoglobulin superfamily of proteins that are highly conserved from fly to human. The encoded protein is a transmembrane receptor for the slit homolog 2 protein and functions in axon guidance and cell migration. Mutations in this gene are associated with vesicoureteral reflux, characterized by the backward flow of urine from the bladder into the ureters or the kidney. Alternative splicing results in multiple transcript variants. [provided by RefSeq, Feb 2014] (NCBI Entrez Gene Database, 6092)

Genes (2):
- ROBO2 (roundabout guidance receptor 2)
- ROBO1 (roundabout guidance receptor 1)
